# PMC11328671-jitc-12-4-s003.pdf-281-NFKB2_NFKB2

Organism: Homo sapiens
Source: Harmonizome dataset Rummagene Transcription Factor Associations 2026
Set type: transcription factor
Association: gene-transcription factor associations from automated text-mining of biomedical literature
Measurement: association by text-mining

Genes (52):
- BEX3 (brain expressed X-linked 3)
- NFKBIA (NFKB inhibitor alpha)
- NFKBIB (NFKB inhibitor beta)
- NFKBID (NFKB inhibitor delta)
- NFKBIE (NFKB inhibitor epsilon)
- NFKBIL1 (NFKB inhibitor like 1)
- NFKBIZ (NFKB inhibitor zeta)
- NFRKB (nuclear factor related to kappaB binding protein)
- NFS1 (NFS1 cysteine desulfurase)
- NFU1 (NFU1 iron-sulfur cluster scaffold)
- NFX1 (nuclear transcription factor, X-box binding 1)
- NFXL1 (nuclear transcription factor, X-box binding like 1)
- NFYA (nuclear transcription factor Y subunit alpha)
- NFYB (nuclear transcription factor Y subunit beta)
- NFYC (nuclear transcription factor Y subunit gamma)
- NGB (neuroglobin)
- NGDN (neuroguidin)
- NGEF (neuronal guanine nucleotide exchange factor)
- NGF (nerve growth factor)
- NGFR (nerve growth factor receptor)
- NGLY1 (N-glycanase 1)
- NGRN (neugrin, neurite outgrowth associated)
- NHEJ1 (non-homologous end joining factor 1)
- NHLH1 (nescient helix-loop-helix 1)
- NHLH2 (nescient helix-loop-helix 2)
- NHLRC1 (NHL repeat containing E3 ubiquitin protein ligase 1)
- NHLRC2 (NHL repeat containing 2)
- NHLRC3 (NHL repeat containing 3)
- NHLRC4 (NHL repeat containing 4)
- NHP2 (NHP2 ribonucleoprotein)
- NHS (NHS actin remodeling regulator)
- NHSL1 (NHS like 1)
- NHSL2 (NHS like 2)
- NICN1 (nicolin 1, tubulin polyglutamylase complex subunit)
- NID1 (nidogen 1)
- NID2 (nidogen 2)
- NIF3L1 (NGG1 interacting factor 3 like 1)
- NIFK (nucleolar protein interacting with the FHA domain of MKI67)
- NIM1K (NIM1 serine/threonine protein kinase)
- NIN (ninein)
- NINJ1 (ninjurin 1)
- NINJ2 (ninjurin 2)
- NINL (ninein like)
- NIP7 (nucleolar pre-rRNA processing protein NIP7)
- NIPA1 (NIPA magnesium transporter 1)
- NIPA2 (NIPA magnesium transporter 2)
- NIPAL1 (NIPA like domain containing 1)
- NIPAL2 (NIPA like domain containing 2)
- NIPAL3 (NIPA like domain containing 3)
- NIPAL4 (NIPA like domain containing 4)
- NIPBL (NIPBL cohesin loading factor)
- SNU13 (small nuclear ribonucleoprotein 13)

Study: PMC11328671
